Cetn3
Mus musculus, miEAA, miRTarBase mature

microRNAs (2):
mmu-miR-743b-3p, mmu-miR-743a-3p
